Organism: Xenopus tropicalis
Source: Gene Ontology annotations
Aspect: biological process
Evidence codes: IBA biological aspect of ancestor; IEA electronic annotation

Genes annotated directly (4):
- tek (TEK receptor tyrosine kinase): involved in, IBA
- abl1 (ABL proto-oncogene 1, non-receptor tyrosine kinase): acts upstream of or within, IEA | involved in, IBA
- nrp1 (neuropilin 1): involved in, IBA
- pik3cg (phosphatidylinositol-4,5-bisphosphate 3-kinase catalytic subunit gamma): acts upstream of or within, IEA

Further genes annotated to more specific terms (2):
- egfl6 (EGF-like-domain, multiple 6)
- srpx2 (sushi-repeat containing protein X-linked 2)

GO term: positive regulation of endothelial cell migration
Any process that increases the rate, frequency, or extent of the orderly movement of an endothelial cell into the extracellular matrix to form an endothelium.
Identifier: GO:0010595
Parent terms: is a regulation of endothelial cell migration; is a positive regulation of cell migration
Regulates: positively regulates endothelial cell migration
Child terms with annotated genes: positive regulation of blood vessel endothelial cell migration (2)
